Transcription factor: PROX1 (prospero homeobox 1)
Species: Homo sapiens
Database: ChEA3 tissue library, brain
Content: genes co-expressed with the factor in samples of this tissue

Co-expressed genes (300):
ETV1, TCF12, RFTN2, SEMA6D, ABCA1, BEST3, AC002069.6, SOX4, SNTG1, PFN2, SCGN, GLCCI1, SNRPGP10, DLX2, CDK6, MAP3K1, SLC1A3, CACNB2, SRGAP2C, SLC35F1, KLHDC8A, ITGB8, CRB1, SEPTIN7, SUB1,
SALL3, SP8, HOPX, HAT1, SOS2, C6orf62, RNF180, IGSF11, SRGAP2B, PTPRZ1, DIP2B, DLX1, GAD1, NOVA1, JMJD1C, MTSS1, ANGPTL1, ITPRID2, BCHE, EYA4, ELOVL2, DLX5, CCDC88A, CHD9, TCF4,
C3orf70, NPY, DBI, RP11-368P15.2, SDCBP, FABP7, USP32P3, FAM171B, SPATA6, RAB31, ARL6IP1, CRIPTOP4, IL5, FAUP2, ZEB1, GAB1, GPD1, LRRN3, ROBO2, ALK, TFPI, FRMD5, B3GALT1, SPAG9, ROBO1,
RAB18, IGDCC4, MT-CYB, SH3BGRL, NHSL1, ARHGEF6, CAMK2D, MAML2, HNMT, SP4, PDZRN3, MEGF11, PHLDA1, TRIB2, SLC15A2, GPM6B, APOL4, CCDC82, CCNE2, PPP1CB, ZFAND6, SLC10A4, KAT2B, COLGALT2, LNPK,
SALL1, EPCIP, RND3, SGCB, SOX6, FRYL, RBPJ, DLX6, NDP, DCX, ARHGAP12, ADAM9, PARP9, RAB3IP, ST8SIA5, NR3C1, DDX3X, ACTR6, DPF3, CDC42BPA, KITLG, STIM2, RPL7AP6, PAG1, MAGI1,
CLDND1, SAR1B, SACS, FERP1, PARP14, MED13, SLC44A1, GPBP1, QKI, RHOJ, GRIA4, RASSF2, MARCKS, RPL18P10, SEMA5A, LAMP2, ABCD3, PDGFRA, TECRL, MOXD1, FGD4, FAM24A, LRRTM3, NRIP1, FAM110B,
MMP16, DOCK7, ELMOD2, TET2, CALB1, PON2, MOB3B, PTEN, TIGD1, LIMA1, AMER2, SLC12A2, ARHGAP5, BMS1P1, PRKD3, REV3L, PJA2, FMO5, ZNF644, MARCHF7, TMEM182, CDCA7, DST, CPNE8, AP002962.1,
CD164, ZBTB20, USP32P2, GPSM2, MAP4K4, ZNF436, BZW1, PLEKHH2, LIFR, NPY2R, HEATR5A, ATXN1, TASOR, DCTN4, IGFL4, ADAMTS3, RNF38, ZNF704, VTA1, PTN, ANXA5, PTPN12, RALGAPB, ZEB2, RP11-15J10.1,
RESF1, RDH16, FBXO11, RNF217, NEMP1, SRGAP2, RIMOC1, ST6GALNAC5, SOX9, MTRNR2L6, HNRNPA3P11, BAZ2B, SBF2, SCARB2, PGM3, SLC35A5, MAPKAPK5P1, POU5F2, MEGF9, SCD5, SNCAIP, PTPRG, RBP1, CCND2, MIR9-1HG,
TRIP11, COMMD2, ANKFN1, IFI16, SCD, USP31, AC024560.3, ATOSA, RP5-1047A19.6, SHC4, ASPA, IDH1, RNF13, KBTBD2, COL22A1, LDHAL6CP, DDX5, MEGF10, PIKFYVE, POTEC, EDNRB, TOP2B, HTN1, SRI, TP53INP1,
KLHL4, PPP1R12A, ARHGAP31, ETV5, TAOK1, AC107982.4, RP11-793H13.12, CDCA7L, ZNF816, CAPS2, CEP350, NPAS3, PRKCA, ZFX, PHYHIPL, DOCK5, TRDC, TMED10, KANSL1L, EPPIN, RGS6, SEPTIN11, SFT2D2, ATP10B, INTS2,
TMTC2, TWF1, ARAP2, KCND3, SCHIP1, CSNK1A1, PRKD1, CAPZA2, SCRN3, GSE1, UBA6, MYORG, NCOA1, SCN1A, PUS7L, TNKS, GNAI3, ADAMTS16, CCDC90B, TSPAN5, SPATA13, SETD2, ABCD2, PMP22, RFX3
